Disease: non-syndromic X-linked intellectual disability 63
Species: Saccharomyces cerevisiae S288C
Database: Alliance of Genome Resources disease annotations
Description: A non-syndromic X-linked intellectual disability characterized by moderate to severe nonprogressive intellectual disability in males and moderate intellectual disability to normal intelligence in females that has material basis in heterozygous mutation in the ACSL4 gene on chromosome Xq23.
Identifier: DOID:0112050
Synonyms: ACSL4-RELATED CONDITION; ACSL4-related intellectual disability; INTELLECTUAL DISABILITY, X-LINKED 63; MRX63; MRX68; XLID63
Parent terms: is a non-syndromic X-linked intellectual disability; is a X-linked dominant disease
Evidence codes: IEA electronic annotation

Associated genes (3):
- FAA4 (long-chain fatty acid-CoA ligase FAA4): implicated via orthology, IEA based on ACSL4 (Hsa), Acsl (Dme)
- FAA3 (long-chain fatty acid-CoA ligase FAA3): implicated via orthology, IEA based on ACSL4 (Hsa), Acsl (Dme)
- FAA1 (long-chain fatty acid-CoA ligase FAA1): implicated via orthology, IEA based on ACSL4 (Hsa), Acsl (Dme)
